MP:0005403 abnormal nerve conduction
Mus musculus, Enrichr library MGI Mammalian Phenotype 2017

Set type: genes associated with a phenotype

Genes (25):
Abcd1 Cacnb4 Cd86 Clcn2 Cntnap1 Cox6a1 Etv1 Fig4 Gars1 Gjb1 Lepr Map1b Mpz Mtmr2 Nalcn Nkx6-2 Nrg1 Plp1 Prx Sbf2 Shc1 Slc1a6 Slc5a3 Stmn1 Ugt8a
